cerebrovascular disease
Saccharomyces cerevisiae S288C, Alliance of Genome Resources disease annotations

An vascular disease that is characterized by dysfunction of the blood vessels supplying the brain.

Identifier: DOID:6713
Synonyms: brain vascular disorder; brain vascular disorders; cerebrovascular diseases; cerebrovascular disorder; cerebrovascular disorders; cerebrovascular insufficiencies
Parent terms: is a vascular disease; is a brain disease
Child terms with annotated genes: stroke (82); cerebral cavernous malformation (4); brain small vessel disease (6); intracranial arterial disease (50); intracranial vasospasm (1); brain ischemia (149); carotid artery disease (16); brain infarction (62); central nervous system vasculitis (2); vascular dementia (19)
Evidence codes: IEA electronic annotation; ISS sequence or structural similarity

Associated genes (21):
- MRK1 (putative serine/threonine protein kinase MRK1): implicated via orthology, IEA based on Gsk3b (Rno)
- IRE1 (bifunctional endoribonuclease/protein kinase IRE1): implicated via orthology, IEA based on Ern1 (Rno)
- RIM11 (serine/threonine protein kinase RIM11): implicated via orthology, IEA based on Gsk3b (Rno)
- YHB1 (flavohemoglobin): marker via orthology, IEA based on Ngb (Rno)
- AIM14 (putative metalloreductase): marker via orthology, IEA based on Cybb (Rno)
- YCX1 (Ycx1p): marker via orthology, IEA based on Slc8b1 (Rno)
- TOR1 (phosphatidylinositol kinase-related protein kinase TOR1): implicated via orthology, IEA based on Mtor (Rno)
- HSP60 (chaperone ATPase HSP60): marker via orthology, IEA based on Hspd1 (Rno)
- ATG8 (ubiquitin-like protein ATG8): marker via orthology, IEA based on Map1lc3a (Rno)
- TOR2 (phosphatidylinositol kinase-related protein kinase TOR2): implicated via orthology, IEA based on Mtor (Rno)
- ZWF1 (glucose-6-phosphate dehydrogenase): implicated via orthology, IEA based on G6PD (Hsa)
- FRE8 (putative ferric-chelate reductase): marker via orthology, IEA based on Cybb (Rno)
- ECM27 (Ecm27p): marker via orthology, IEA based on Slc8b1 (Rno)
- FRE5 (putative ferric-chelate reductase): marker via orthology, IEA based on Cybb (Rno)
- SMK1 (mitogen-activated protein kinase SMK1): marker via orthology, IEA based on Nlk (Rno)
- MCD1 (kleisin alpha): implicated via orthology, IEA based on Rad21 (Rno)
- AQY1 (Aqy1p): marker via orthology, IEA based on Aqp4 (Rno) | implicated via orthology, IEA based on Aqp4 (Rno)
- MYO4 (myosin 4): implicated, ISS based on MYO5A (Hsa) PMID:25860149
- HMX1 (Hmx1p): marker via orthology, IEA based on Hmox1 (Rno) | implicated via orthology, IEA based on HMOX1 (Hsa), Hmox1 (Rno)
- VPS30 (beclin 1): marker via orthology, IEA based on Becn1 (Rno)
- VMA1 (H(+)-transporting V1 sector ATPase subunit A): marker via orthology, IEA based on Atp6v1a (Rno)

Further genes annotated to more specific terms (170):
HMG2, tL(UAA)Q, CLA4, PTP1, FZO1, SKO1, BSD2, YLL053C, CTA1, RAD10, PLB1, PLB3, HST1, SPO1, YNR064C, SMF3, HOG1, HYM1, ERO1, PUB1, TRE1, HSP82, NPP2, PIM1, ATP2,
SSA4, SSA1, FOL2, SSA2, STE11, RTS1, PPH22, ENT2, ENT1, SIN3, TYE7, CTT1, PKC1, AQY3, ACT1, CCL1, STE4, SOD2, APL2, GDH1, ALD2, SCH9, TDH3, PRC1, STE20,
ALD6, KSS1, TRE2, NMA111, IRA1, FUS3, NPP1, FMS1, CUP9, MET12, FPS1, TEP1, NSR1, SSA3, CDC33, MYO1, HMG1, SOD1, PLB2, NUC1, DYN2, KEX2, TAD1, MDH1, DAL1,
VPS70, CYS4, YAP1802, YPK2, ABF2, MRM2, EKI1, TOM40, HMS1, RSP5, CDC25, SPS1, PTP3, KAR2, RPS6B, CIT2, PPH21, MCM2, HRP1, BAS1, ASC1, PMC1, AAT2, CIT3, NHP6A,
CTS2, YPK1, MET13, MDH2, ALD4, POL30, TDH2, CKI1, SSE2, EST2, CIT1, MGE1, GLR1, COX3, TOK1, GLN1, POL4, MGM1, APL1, CDC24, TPK1, HSF1, SAM4, ULA1, BNI4,
GDH3, TDH1, PDX3, HOS2, ABP1, FUN26, ECM10, ADO1, SKM1, SSC1, ALD5, RNA1, ATG42, VVS1, YLR001C, SUI2, SMF1, HTA1, OGG1, CDC21, RAD26, ATP1, TUB2, SMF2, PHO85,
PDE2, STE6, VMR1, RPD3, MDH3, MHT1, NOP13, NIT2, TPK2, AAH1, RPS6A, CDC42, HSC82, FRE7, SCP1, IRA2, TPK3, ALD3, VPS73, SIR2
